3 iron, 4 sulfur cluster binding
Caenorhabditis elegans, Gene Ontology annotations

Binding to a 3 iron, 4 sulfur (3Fe-4S) cluster; this cluster consists of three iron atoms, with the inorganic sulfur atoms found between the irons and acting as bridging ligands. It is essentially a 4Fe-4S cluster with one iron missing.

Identifier: GO:0051538
Synonyms: 3 Fe 4 S cluster binding; 3 iron, 4 sulphur cluster binding; 3Fe-4S cluster binding; iron-sulfur cluster 3Fe-4S binding; iron-sulphur cluster 3Fe-4S binding; triiron tetrasulfide cluster binding
Parent terms: is a iron-sulfur cluster binding
Aspect: molecular function
Evidence codes: ISS sequence or structural similarity

Genes annotated directly (1):
- sdhb-1 (Succinate dehydrogenase): enables, ISS
